Organism: Homo sapiens
Source: ChEA3, ENCODE ChIP-seq library
Content: genes bound by the factor in one ENCODE ChIP-seq experiment

Putative targets (1831):
GRAMD1C, CFDP1, NCEH1, EIF2D, ADAM28, TPD52L1, FBH1, BCL2L13, ANKRD20A5P, NCOA4, TPCN1, BTBD6, ZCCHC9, SELPLG, ZBTB49, TMEM222, IFITM2, HSDL2, PRMT7, FANCD2, GADD45G, MMP14, MAST1, ZNF410, TGDS,
JAGN1, NUDT22, RTTN, PF4V1, POFUT3, PFDN4, METAP1D, ZNF251, AFG1L, CYB561, PSMD4, ADO, MIR330, ZNF649, STAT2, ZNF862, CCDC6, TCF12, CLCF1, GPR176, OGT, SEPTIN7P2, BSCL2, CAB39, NUDT21,
SAMD15, KIAA0040, F2R, GTPBP1, DNLZ, GPR156, PTPN9, STYX, ZNF425, WDFY1, EP400, DNMT3A, GGCX, MED22, MRTFA, TBC1D14, CD274, CALB2, ZMYM4, ZDHHC6, NCKAP1L, ANKMY2, SNHG15, ZNF22, TMEM192,
FASTKD5, IQCB1, EMP3, SF3B3, CSTF3, CDC37L1, MITD1, LMBR1L, LYAR, NXF1, NCKAP1, GRPEL2, ENDOD1, ZNF503, SMG9, CCDC88A, HGS, PIEZO1, PPP1R3D, SEC62, PPARG, RELT, B4GALT1, EIF4A3, TRAF1,
SKA3, GEMIN7, FBXO46, TMEM145, CERCAM, AAMP, ZNF292, GLB1L3, MIR4515, ANXA7, VCF1, ZC3H7A, NCSTN, CAMLG, NEIL2, ABHD13, BLOC1S6, RAB11FIP2, EHD3, TMEM18, ATG16L2, IFT46, CHTOP, ANXA1, EEF1A2,
PRDM4, DYNC2I1, NMB, ZCCHC17, MREG, IFT38, HABP4, SPPL2A, ASAH1, TMEM9B, MECR, RPIA, GOLPH3, ICE2, RPS8, SLC37A3, LILRB3, USP21, VPS4A, ZNF160, UBE2J1, GK5, ST6GALNAC2, WDR31, PLRG1,
XRN2, HP1BP3, DHTKD1, SLC39A6, ANKFY1, SYT6, PGM2, MRM2, PES1, TMEM120A, SNRPF, ITPKC, SMAD3, FAM66C, ERP44, AP5M1, ABO, SH3BP2, DGKA, RCAN2, LATS2, TMEM184A, FCHSD1, ASXL2, CIITA,
EIF1AD, RMDN3, DARS2, JMY, MIR4453, VDR, MAPT, PRPF40B, SFRP4, GABPB1, ATP6V0E2, RBM7, KAT2B, CHCHD5, SEC14L1, DCAF10, SLC7A10, ARSK, CEP43, CGB1, FAM199X, SORL1, PDS5B, WRAP73, ECSIT,
PSD3, BANF1, NCOA5, ZNF672, TALDO1, UCHL5, AP3M2, PDSS2, HADHB, ARL8B, GDPD1, RPL26L1, MAPK1IP1L, NAA38, NDUFAB1, LY75-CD302, ZBTB35, PCP4, ZNF512, ACTA2, TMEM208, TIMP2, EIF3A, TINF2, L2HGDH,
LRRC8B, NDUFAF4, THOC2, GTF2E2, B9D1, TUBBP5, ATXN7L1, POLD2, SCN2A, IFFO1, SNX14, CALM1, F5, ASCC2, CREB3, HSD17B6, BOLL, MADD, OGFRL1, FNTB, NQO1, HDAC11, CARD9, CD80, RAC2,
MIR100HG, CDNF, EXOSC8, PPM1G, IFI30, PRR16, ANK3, PARK7, ZNF260, ABHD1, NKIRAS2, MIR22HG, SARAF, VDAC3, PRKAR2A, MTFMT, RAB30, TMEM106C, RETREG2, PTPRM, NDUFB7, OPA1, PHAX, UBFD1, MTIF3,
OGG1, TRIM41, THUMPD1, ARL16, RAD51C, DDIT4, ARMC7, ATR, ACD, CRBN, CAMTA2, UBE2Z, TCHP, TUBE1, YEATS4, TEN1-CDK3, GYG1, RARS1, EXPH5, NUP43, BCAT2, CPNE3, BBS10, ATPAF1, PIGF,
KYAT1, DEF8, FPGS, ZNF133, GAPVD1, KCNT1, ATOX1, SAP18, FGGY, SNX3, MYSM1, SUMO3, INSIG2, NOXA1, SUCLA2, GALK2, TMSB4X, NMUR1, CIAO1, LZIC, TAF11, TNFSF13, NUB1, ALDH4A1, DYNLT5,
ARG2, ZFYVE19, RMRP, SCO1, IER5L, PDRG1, ADIPOR2, PRKCQ, ZRANB2, PUM3, MIR148B, XXYLT1, BATF2, TK1, SLC35A1, PFDN5, ABCA15P, GLYCTK, PAIP2, DNMBP, EXD3, ENTPD7, COQ7, EXOSC1, PSMD3,
ARFGEF2, IFI35, COCH, ARMC12, SLC2A5, DNAJA1, RNF111, RBPJL, ATP6V1C1, WDR70, PCDHB5, IFT70B, RAB31, SLAIN2, COPS4, ABHD14B, EEF1E1, FAM162A, HEATR5A, CTPS1, POLR2J4, NAAA, LAMTOR5, ITGA10, NUCB2,
NAA80, MIR4743, PIGO, USP25, COG8, KIAA0232, AEN, GGNBP1, DOCK4, CCZ1, ZNF180, SGCE, TMEM255B, KIF5A, MRPL12, POLR3E, MED4, WDR83OS, KANSL2, FAM8A1, DNAJA2, ALG13, PRPSAP1, PPP1R7, RBM26-AS1,
UQCRC2, SMCP, SLC19A2, MRPS16, LONP1, LIG1, POLR3C, GLRX5, FUZ, KAT5, ERICH6, GUCY1B1, STIM2, CCDC144A, UBE2D1, PANK2, DGCR6, ACOT13, PDCD7, LPCAT3, UMODL1, RCOR1, DRAP1, BRAP, LRRC8A,
PAXBP1, FBXO15, RPL3, SRSF3, CNNM3, PPP2R1A, POC1A, MIDN, NTS, ASNS, LSM11, EMC9, NDFIP1, EIF4EBP3, WDR27, NAT10, RBPJ, SLC49A4, FBXL9P, PIN1, SPAST, GSK3B, CPSF6, SPAG6, RRP1,
MIS18A, PPM1K, CDR2L, ZNF426, MAPK14, ZC3H3, TOM1, MAP3K12, GEM, CLDN6, SCRN3, P2RY14, ZNF114, NBPF10, CLASP2, NOL7, AAK1, SCRN2, RNLS, CALCOCO2, TOP1, TMED8, UFL1, SLC11A1, ARPC4,
HADHA, MUS81, CNOT7, MOB3A, EHD2, C2CD2, ST8SIA6, RERG, WDR18, TMEM128, ZBBX, CLOCK, PHKB, HSF2BP, BCAR3, SPINK2, FAM78A, PCDHGA12, SRGAP3, EXTL3, FKBPL, C1QL4, ZNF646, STARD4, POLDIP3,
CCDC7, NLE1, B2M, MPPED2, RND1, ZNF490, LMO1, ANKRD18DP, SPI1, PDE4A, SOCS5, HCG11, TATDN3, ITGB3BP, ATP8A1, PMS2P3, ITM2C, POLR2J, TRPT1, MIR23A, CBFA2T2, MYO19, TRMT10B, EPRS1, ZNF398,
NR2F1-AS1, RAPGEF6, IKBIP, RSF1, PCID2, ANAPC7, AHI1-DT, WASL, INTS1, TIPE2, MRPS17, GMFB, FADS1, CAPN1, RRP8, SPECC1L, OCRL, HEXB, XRCC6, PCYOX1, RBBP8, PAK2, TSEN15, PPIF, PSAP,
PTK2, TBL2, ARL1, FABP5, ZNF674, PPP6C, MIR197, COIL, MZT2A, CUTA, FEN1, FAM171A2, TP53I11, ALDH2, KCNJ6, SCO2, NDUFA7, ATP5PD, SPOCD1, LRRC71, PARP3, UBOX5, MAU2, RPS15, SPIN2B,
ARIH2, BEND3, DDOST, SNAPIN, MIR611, TRMT2A, RIOK1, ZNF266, NID1, SLC27A2, SLC36A1, BBX, POLR2H, RNF2, RPL29, UNC5CL, SECISBP2L, LINC00235, NUBP2, ARMC10, ST3GAL2, ADSL, CDC123, ZBTB33, FITM2,
REC8, GBGT1, SULF2, TNFSF12, SPRYD4, PEMT, THOC6, VPS36, POLR2J3, SCARA5, CACNG7, CATSPERD, TOB2, LSM10, TMEM105, CC2D1B, SCAMP1, HTRA2, EIF2AK4, YTHDC2, DYNC2I2, KCTD18, BNIP3L, OAF, ABCC10,
RP2, UQCRC1, ERO1A, PIK3IP1, GPER1, MRPL18, TMBIM6, CREG2, H1-1, CCDC149, ZNF277, CISD2, TMEM164, SORD, TGFA, SELENOK, POLH, PRCD, ZNF354B, FTSJ3, BRWD3, ZNF335, AQP3, TOX4, POU2F1,
FKBP1A, TBX21, MAP3K20, SNRPD3, HMSD, SHCBP1, CEP20, TLNRD1, LCLAT1, NKIRAS1, TASP1, PIKFYVE, FZR1, ZNF746, H4C4, TMEM223, TMEM272, LRRC25, MED12L, ZSCAN21, ANKRD6, MAGOHB, SYNM, RNF187, TOX,
COL21A1, LRRC59, ZNF521, PAN3, BECN1, DDX46, PARL, NUDT6, RBM11, ZDHHC7, TRIP13, ATAD2B, TDG, TAB1, TRPC2, B4GALNT1, ABCB7, FXR1, ISG15, ZBED11, CAD, SCAF11, SEPTIN2, REL, SLC25A48,
KIAA1328, GUCY2EP, ZNF341, RNMT, JDP2, IFI27L2, RP9P, MMP10, ZBED3, STARD3, NLRX1, TNS3, TOMM22, RRP1B, ETV1, SH3GLB1, ACAT1, PPP1CB, GNPDA2, ZBTB45, LPGAT1, RPLP0, MACC1, NDE1, DNAJC11,
PYCR2, LPP-AS2, TSLIG3C, ZHX2, GCHFR, PPP1R14A, TULP3, ZSCAN12, EI24, PTBP3, UBE2K, TRNAU1AP, HSPH1, PPP1R21, PPT1, ZNF805, KIAA0319L, TPGS2, LANCL1, PPP3CC, PKN2, SLC9A5, GNAI1, ARL2-SNX15, MRPL34,
PIH1D2, ZNF611, DONSON, RALA, RAB6A, UBA6, BOLA3-DT, JADE1, ACTL8, NSMCE4A, TPST1, AFMID, RDH14, RAF1, HSCB, USP20, GRK4, RNF216, CNP, IER2, DDX47, NDC1, ULK3, NFKBIL1, CCDC63,
WFDC10A, TMBIM1, MTMR9, CALHM2, PAICS, PUS7L, KIFC3, GDF15, LPAR1, RPSA, HMGN3, IQGAP2, TOGARAM1, FBXO4, N4BP2L2, PSMC3, CHMP5, FNDC1, RFX3, GDE1, DUSP10, ABCB10, ZNF835, CRACR2A, SNRNP40,
TTLL4, CEP76, POLR3B, IER3IP1, PDZD8, MDM2, ZNF594, RSPO2, HSPA5, HAUS6, STARD7, MYBL1, ERMN, CHD9, TAF12, TUBGCP3, AP1B1, EHD1, BANK1, CCDC83, SDHC, METTL2B, TRIM25, SF1, OST4,
NAA20, GPKOW, INPP5B, CENPL, ATG16L1, COQ10A, ZNF764, PRAME, FKBP1A-SDCBP2, PRSS21, KHDC4, PRKAG2, ASB8, TBC1D22A, COA5, INKA2, OSBPL1A, RASGEF1C, UBL7, OSGEPL1, DEFB1, LMNB1, CENPBD1P, PROSER1, TEX22,
SMCHD1, DELE1, MELTF, KLHL27, METAP1, SERTAD2, RNF144A, ALG10, IRAK4, ZNF432, ABCA3, VASH1, EML5, POLDIP2, METTL5, AXIN1, WIPF2, NRG2, SLC46A2, MIR27A, AP1M1, SLC7A6OS, LCN8, TUT4, NAGK,
AQR, RNF216P1, PML, FBXW5, ZDHHC5, NECAP2, EEA1, RNF4, ZNF546, GPATCH2, CYP2U1, API5, MAN1A1, CLEC5A, ERCC6L2-AS1, ICAM1, PSMA6, RBM34, POLR1H, SNHG20, CRCP, IRAG2, CADM1, RIC8B, BCOR,
WDHD1, TET2, RNF146, HNRNPUL1, LIN7B, FBXO43, GFOD2, KNL1, MTFR2, IL1R2, ARPC4-TTLL3, LXN, RHBDD2, UPF2, SLC25A5-AS1, TAF13, PTGER1, NIPAL2, SLC25A36, PLVAP, CDS2, AASDH, RPS4X, DYNLL1, SPTB,
SMARCD1, RSL24D1, ATP6V1G2, CPAP, H1-4, BCKDHA, IFT22, E4F1, NUDT1, ULBP1, HIBADH, RNU4ATAC, CFAP58, AOX1, HEBP2, GUSBP1, NT5C3A, CCDC69, DGAT2, DERA, COPE, DUSP11, ZNF34, TNFRSF10B, H2AC15,
RAI1, TSNAXIP1, ZNHIT6, MRPL1, LMF2, SSBP1, WDR75, NOC4L, CAMK2D, APBA3, NIF3L1, CHEK2, PINK1, MIR4322, DRG1, ANKHD1-EIF4EBP3, RASA2, DIP2A, BTBD18, TAFA2, SF3A3, GTF2F1, OTUD7B, ZNF354A, STYK1,
METTL2A, ZNF268, LMBRD1, PPM1H, CHAC1, SLC30A5, TSPAN17, TRAF4, GUK1, NR2C1, HS1BP3, ZNF326, FAM124A, SNRPE, RNF6, SNX24, HPS1, MS4A15, DMAC2L, ARF4, MAK16, EXOSC4, ZNF23, GGCT, LDB1,
CCSER1, TMCO6, NIPAL3, BRIX1, CARS2, TRPC4AP, PIH1D1, PFKFB3, LRIF1, PSMD5, TMEM123, CETN4P, SIPA1, RINT1, RPS27L, LRRC42, CA2, MND1, DPY19L1, PSMD8, HAUS7, GCA, CCDC57, MEAF6, THAP3,
CYP4V2, BLM, CEP57L1, TCTN3, WNK1, N4BP1, AGAP2-AS1, E2F2, ZNF814, ZNF607, SEMA3C, PEX12, MPST, TUBA1A, RNF149, HSPA4L, VCPKMT, CASTOR3P, GGA2, TIPRL, RBM28, ADSS2, ELOVL7, PIAS2, CIB2,
PEG10, CDKN2AIP, DUSP2, MIR3939, CCNC, ZNF655, PDLIM2, MBOAT1, PTER, TMEM65, HYOU1, MKKS, CPNE4, ACBD6, MTREX, PRSS50, SAP30, TPPP3, SYK, OXER1, NOL9, CCBE1, ANKIB1, OXGR1, MNMIP1,
TMOD4, NOMO3, EIF3D, STK10, ACP3, INSYN2B, CRLF3, DMAP1, MGAT2, STRBP, MON1B, TMEM11, FCHO2, ZNF554, ATE1, RSBN1L, DNAJC9, ADAM17, DLD, PCDHGA10, SNAR-G1, CAPZA2, ATP10D, POLR2F, ADAM19,
SUPT3H, COMMD6, AKAP17A, SLC4A2, RABGGTA, UBE3D, TFAM, RAD51D, CTSC, MIEN1, FANCG, KCTD17, KCTD2, SETX, BIRC2, RPL18, BRCA2, NME6, HACL1, TGFBI, CDK5, RPP40, RABGEF1, SLC25A51, IBTK,
COMT, FAF1, SGSM3, MRPS33, DEPDC5, CD8A, MIR3188, ATG7, NOL3, SLC19A1, LINC00254, MRPS28, MBNL3, AP4E1, CYRIB, RPL32, REV3L, SUGT1, AKR1A1, DRAM2, LY75, CASP10, LRRC36, LUZP1, DCBLD1,
SSRP1, EPB41L2, HDDC3, ACHE, APOO, CSRP1, DGAT1, SRF, DMXL1, FAM50B, DHX30, CATSPERG, ACBD7, CDKN2B-AS1, CD82, ZC2HC1A, ABR, PRDX3, FAM133B, ZNF701, TMED9, PDCL3, INPP4A, ZNF527, PA2G4,
GAPDH, FLT3LG, MAPK8IP3, ERP29, SEMA3G, UBXN2B, STAM, FAM3C, FNIP1, SLC25A15, GTSE1, MVP, NSUN6, DDHD2, TMEM150A, MIR484, INPP5F, CD300A, EARS2, IFT43, APCDD1, ARL2, NFS1, MRPL38, ABHD5,
HCK, ATAD1, INO80B-WBP1, PMPCB, UBAC1, GALNT11, RNF141, TRIM59, NDST2, FZD3, G3BP2, TXNRD2, HERC3, GRIK4, MICU2, RAB14, BTBD1, DDHD1, SLC31A2, PDCD11, SRRM3, THAP6, NFE2, HSPA13, ZC3H12D,
PSMD12, SRP14, ARPP19, FANCA, ZNF385A, HOOK2, PCDHGB1, CATSPER4, DHRS11, MAN2B2, GPBAR1, KIF9-AS1, CTSA, ATP5ME, ZER1, BAK1, MALAT1, ROCK1P1, FBXO7, METTL3, PCDHGC3, PCMT1, ADPRS, RANGAP1, CFAP184,
ATG10, PRPF8, MTBP, ZNF143, UNC50, SLC9A7P1, NCAPD2, RAP1GAP2, RIPOR2, RBM48, S100A13, SRRT, CXADR, ORAI3, SNAI3-AS1, RPRD1A, LYRM7, ENTPD6, PCNA, CUL5, KRR1, REXO2, ZNF83, TUFT1, IGBP1,
CLK2, KIF20B, TATDN2, TYMP, TBX1, CDKN3, MB, SPEF2, NCBP2, ZNF783, PALM3, ZNF600, C5AR1, TNS1, MTRF1L, FAM66D, HSPA2, PCDHGB7, RAB8B, THUMPD3, RCHY1, EFCAB7, PPAT, CELF1, CA5B,
VPS13B, NFAM1, PRDX5, INO80B, SEC24D, RALGAPA1, USP45, VPS8, TMT1B, UBXN1, GBA1, BCKDHB, EIF4A2, ZNF740, SPHK2, MICAL3, STAT1, C2CD5, HOOK3, PET117, PELI1, ACTN1, SRXN1, SYCE3, IFNAR1,
C1GALT1, SPPL3, SMAGP, MRFAP1L1, ADA, CPE, UBE2D2, TEP1, TRAPPC6A, RNASEH2A, TOMM7, RPL7L1, TMEM170A, SLC11A2, RAD1, CENPF, YIF1A, MIR1281, BAHD1, SHARPIN, GSTCD, ZCWPW1, ZNF565, CIRSR, ADAM32,
MOB2, GUCY1B2, KCTD10, KITLG, RPL36A, PDF, STAM2, TRIP4, COMMD2, DNAJA3, MED28, CCDC24, ALDH5A1, ZBTB16, GJC3, EPS8, ZNF791, INF2, ST20, CASP3, MIR4783, ZCCHC4, NIPSNAP2, PSMB5, TESK2,
GUSBP4, SMPD2, PPP2R3C, NUDT9, RGS9, MRPL13, PDIA4, BTBD7, ITGA6, ZNF691, CERS5, B3GAT3, CCZ1B, HYCC2, TGOLN2, CUL4A, ESR1, ALKBH5, YTHDF2, TAF1C, MCEE, NIPA2, PWWP2A, INHBA, LRRC8C,
APOBEC3C, CCL23, POLE2, CD59, RPS19, SETD4, SFSWAP, ERCC6, RAB1A, ITGAV, NCOA3, C2CD3, MCUB, VTN, EID2B, HSD11B2, CDKN2D, TIFA, DRC2, GSTP1, ZNF785, SLC35G2, ZCCHC8, STT3B, INO80D,
TRIM14, NOB1, SEC23A, C2CD4A, HAUS5, CPPED1, AHI1, UACA, COL23A1, MT1DP, GADD45B, PDIA6, TIPARP-AS1, EIF4A1, USP2, RPL11, CLTB, PRDM1, MMAA, ZNF189, PSMG1, SAE1, FOXA3, SLC25A44, RHOBTB3,
TMED1, RPL5, G6PC3, VPS37D, MFGE8, ZNF589, IVNS1ABP, ITGA1, HMGB3P1, RSPH1, ACAD10, HIRIP3, IRAG1-AS1, MCRS1, KAZALD1, MOGAT1, BATF, PPIL3, PRR7, ALDH16A1, NIP7, PDZD9, HSD17B11, ZMAT3, COG3,
SIRT7, NSL1, JAK2, U2SURP, FAM66B, UBTD1, ZNF337, ODAD3, LIX1, HRH2, DOP1A, CHAC2, CGRRF1, FLYWCH1, SNX19, BBS5, CREM, SIRT4, MRPS31, COX15, FCSK, MARCHF7, ATP5PO, SEC13, TTLL1,
CLU, MICALL1, THAP2, RWDD3, NOMO1, TMEM205, HBEGF, NFKBIA, ALG12, CDCA8, ARB2A, PRAF2, ZNF598, MAP4K3, YKT6, RPL36, SAMM50, SPOCK1, AP1G2, NBEAL2, AANAT, SWAP70, PCDHGA11, CKAP2, NAE1,
UBQLN1, ZDHHC4, TMEM62, SLC37A2, TCN2, CDC27, BRD9, MIR4519, RFESD, ECHDC2, MCM6, FKBP3, SP3, QDPR, DIP2B, KCTD7, HEATR1, CHST13, HNRNPH1, PCDHGA2, SEC31A, MIR4741, LRIG2, FUT4, NUP160,
THYN1, NEDD4, ZNF555, DDX51, LRRK2, KAT6B, ZC3H13, RCBTB2, GYS1, SS18, ZNF621, UBE2L6, BAG1, PGBD2, KCTD19, RASL11B, PRR13, CSAD, CCKBR, SLC25A30, AMZ2P1, TTC5, SEC22C, MEST, PJVK,
DRG2, NOD1, CTR9, MIMS1, SLC39A1, MLLT3, DRAM1, GPCPD1, ZNF33A, HAAO, DNAL1, MIR4453HG, PDE4DIP, POLE3, TBC1D19, CREBBP, GLI4, ALG6, DYNLT2B, PTPRK, TRAF6, DHX29, SNORD111B, MARF1, RPL7A,
CPQ, SH3KBP1, ZNF572, UBE2Q2P1, BICRA, DCTN1, ADD2, AFG2A, ZNF627, ATP1A1, SLC17A9, UTP23, CCDC142, EIF3G, DHRS13, CCNL1, MTCH2, NEURL4, BIRC3, SYS1, KIF21A, F3, CDIPT, CCDC59, BLOC1S2,
STAG1, AAAS, SRSF4, DOK1, HOXC10, SYPL1, BOLA3, NIBAN2, MIS18BP1, NANP, P4HA3, MTARC1, FANCI, GOLIM4, TBC1D20, USP14, CRTC3, IMPDH2, DMAC2, TLN1, PSMB10, RPP14, KCNQ1OT1, RAB18, PKN3,
FIBCD1, NBN, MIR4729, UTP25, HCFC2, MIOS, STEAP2, WDFY3-AS2, EEF1AKMT2, ACKR3, MAP3K8, ZFAND4, MTHFD1L, TUBGCP6, PFKFB2, VPS37A, ALKBH3, ALOXE3, TMPRSS12, RPL36A-HNRNPH2, RIT1, TES, ERMP1, NECAP1, SETD1A,
FLNB, FASN, ACSL3, COQ10B, DHX34, IFT74, ZFP64, B3GALNT1, TNFSF12-TNFSF13, PPP1R37, GTF3C4, APBB1, ZCCHC3, BRMS1, TCN1, RTN3, TSPAN6, MYO5A, TGS1, P4HTM, SOCS4, SIGMAR1, ALDH6A1, WDR91, SLC37A4,
EXOC7, SLC25A22, MESTIT1, LDAF1, LUC7L2, TMEM52, FAM111A, SLC60A2, UBAP2, GGACT, CEBPA, ERLIN2, ZNF761, TRIM11, VEZT, ELOVL1, PRR14L, ANTXR1, CAB39L, RNF39, RPS27, PIR, PSIP1, KIAA1191, PPP1R12A,
NUBPL, TAMM41, PMAIP1, PLSCR3, LTBR, RNF138, AFF1, CREG1, RBM39, NDST3, DARS1, RFXAP, PAK1, TSSK3, RAB3C, SNRK, SKP1, TICAM1, IKZF1, STEAP1B, SNRPD1, DENND4B, RFC2, WIF1, MGA,
PIGW, CEP120, ARV1, ZNF44, MPZL3, TMEM68, TTC7A, FAM43A, PSMB4, GCH1, FGR, ZC3H7B, LRWD1, TRA2B, MDP1, ZNF696, RGP1, GFM1, COL6A4P1, BAG5, BACE2, FHIP2A, SUGT1P3, MDC1, ZFAND6,
TEN1, SLC25A6, HDAC2, S1PR4, H2AC25, IRAK2, HIBCH, CT45A1, SLC25A32, FRMD4B, LCA5L, ATXN7L3B, KATNA1, EIF2AK3, IL6ST, RTL5, MIR548H4, FBXO47, IFI16, NPHP4, SMARCA2, CEP85, SESN2, PRCP, RDX,
SLC66A1, STK17A, TMEM231, MYH7B, FBXO34, TRAPPC6B, EXOC5, WDFY3, MRPL30, SCN3A, STEAP1, YARS2, ZC3H6, MRPL23, ACVR1B, SLC39A3, VAMP1, DPEP3, ZNF282, TTC39B, MIR152, MBTPS2, PMM1, PTP4A2, ENDOG,
ANKHD1, GFPT1, ACCS, DCLRE1B, RERE, RBP7

Experiment (factor, cell type, genome): CTCF CD14POSITIVEMONOCYTE HG19
